Disease: retinitis pigmentosa 87
Species: Danio rerio
Database: Alliance of Genome Resources disease annotations
Description: A retinitis pigmentosa characterized by slowly progressive visual disturbance and extensive choroid/retinal atrophy that has material basis in heterozygous mutation in the RPE65 gene on chromosome 1p31.3.
Identifier: DOID:0112144
Synonyms: retinitis pigmentosa 87 with choroidal involvement; RP87
Parent terms: is a autosomal dominant disease; is a retinitis pigmentosa
Evidence codes: IEA electronic annotation

Associated genes (3):
- rpe65a (retinoid isomerohydrolase RPE65 a): implicated via orthology, IEA based on RPE65 (Hsa)
- rpe65b (retinoid isomerohydrolase RPE65 b): implicated via orthology, IEA based on RPE65 (Hsa)
- rpe65c (retinoid isomerohydrolase RPE65 c): implicated via orthology, IEA based on RPE65 (Hsa)
